GO term: succinyldiaminopimelate:2-oxoglutarate transaminase activity
Species: Pseudomonas aeruginosa PAO1
Database: Gene Ontology annotations
Description: Catalysis of the reaction: N-succinyl-(2S,6S)-2,6-diaminopimelate + 2-oxoglutarate = (S)-2-succinylamino-6-oxoheptanedioate + L-glutamate.
Identifier: GO:0009016
Synonyms: succinyldiaminopimelate aminotransferase activity; succinyldiaminopimelate transaminase activity
Parent terms: is a transaminase activity
Aspect: molecular function
Evidence codes: IEA electronic annotation

Genes annotated directly (1):
- PA3659 (succinyldiaminopimelate transaminase): enables, IEA
